Organism: Homo sapiens
Source: Human Reference Atlas ASCT+B tables
Organ: bonemarrow pelvis
References: DOI: 10.1038/s41467-019-12464-3

Gene markers (6):
FCER2, PAX5, CD40, CD19, IGHM, MS4A1

Protein markers (7):
- CD19-
- CD27hi
- CD24-
- CD138+
- CD21-
- CD38hi
- IgD-

Cell type: naive B cell, bonemarrow pelvis
Located in: Bone marrow
